N-acetylglucosamine metabolic process
Canis lupus familiaris, Gene Ontology annotations

The chemical reactions and pathways involving N-acetylglucosamine. The D isomer is a common structural unit of glycoproteins in plants, bacteria and animals; it is often the terminal sugar of an oligosaccharide group of a glycoprotein.

Identifier: GO:0006044
Synonyms: N-acetylglucosamine metabolism
Parent terms: is a amino sugar metabolic process
Child terms with annotated genes: N-acetylglucosamine catabolic process (3)
Aspect: biological process
Evidence codes: IBA biological aspect of ancestor; IEA electronic annotation

Genes annotated directly: involved in, IBA; IEA (6):
- CHST2 (carbohydrate sulfotransferase 2)
- CHST3 (carbohydrate sulfotransferase 3)
- CHST7 (carbohydrate sulfotransferase 7)
- LOC489707 (carbohydrate sulfotransferase 6)
- CHST4 (carbohydrate sulfotransferase 4)
- CHST1 (carbohydrate sulfotransferase 1)

Genes annotated directly: involved in, IEA (6):
- NAGK (N-acetylglucosamine kinase)
- GNPDA2 (glucosamine-6-phosphate deaminase 2)
- EXTL2 (exostosin like glycosyltransferase 2)
- OGA (O-GlcNAcase)
- AMDHD2 (amidohydrolase domain containing 2)
- GNPDA1 (glucosamine-6-phosphate deaminase 1)
